Organism: Mus musculus
Source: miEAA, GO Annotations indirect mature

microRNAs (50):
- mmu-let-7b-5p
- mmu-miR-101a-3p
- mmu-miR-135a-2-3p
- mmu-miR-149-5p
- mmu-miR-150-5p
- mmu-miR-155-5p
- mmu-miR-15a-5p
- mmu-miR-182-5p
- mmu-miR-184-3p
- mmu-miR-1843a-5p
- mmu-miR-1903
- mmu-miR-1949
- mmu-miR-1955-3p
- mmu-miR-199a-3p
- mmu-miR-199a-5p
- mmu-miR-207
- mmu-miR-2139
- mmu-miR-214-3p
- mmu-miR-28a-5p
- mmu-miR-296-5p
- mmu-miR-297a-5p
- mmu-miR-297b-5p
- mmu-miR-297c-5p
- mmu-miR-29a-3p
- mmu-miR-29b-1-5p
- mmu-miR-3081-3p
- mmu-miR-324-3p
- mmu-miR-342-5p
- mmu-miR-344d-3p
- mmu-miR-344e-3p
- mmu-miR-410-3p
- mmu-miR-450b-3p
- mmu-miR-466d-5p
- mmu-miR-466h-5p
- mmu-miR-466i-5p
- mmu-miR-466j
- mmu-miR-466k
- mmu-miR-466l-3p
- mmu-miR-466l-5p
- mmu-miR-466m-5p
- mmu-miR-466n-5p
- mmu-miR-466q
- mmu-miR-5101
- mmu-miR-568
- mmu-miR-669m-5p
- mmu-miR-692
- mmu-miR-708-5p
- mmu-miR-709
- mmu-miR-758-3p
- mmu-miR-9-5p

microRNA set: cellular response to granulocyte macrophage colony-stimulating factor stimulus (GO:0097011)
